Organism: Homo sapiens
Source: Harmonizome dataset WikiPathways Pathways 2024
Set type: pathway
Association: protein-pathway associations from curated pathways
Measurement: association by literature curation

Genes (35):
BCL2A1, BCL2L2, BIRC2, BIRC3, BIRC5, CCND1, CD40LG, CFLAR, CHUK, CSF2, CXCL2, CXCL8, EGLN2, ICAM1, IKBKB, IL1A, IL1B, IL2, IL6, MMP1, MMP2, MMP3, MMP9, NFKB1, NFKB2,
PTGS2, REL, RELA, RELB, SELE, TNF, TNFRSF1A, TRAF6, VCAM1, VEGFA

Gene set: Photodynamic therapy induced NF kB survival signaling
Link: https://www.wikipathways.org/pathways/WP3617.html
